Therapeutic Target Database, clinical trial target

Drugs by highest clinical status
Phase 1: BAY 1905254

Function: May be involved in lipid homeostasis and ER stress pathways.
Gene: ILDR2
Target: Ig-like domain-containing receptor 2 (ILDR2)
